GO term: nucleobase-containing compound transport
Species: Rattus norvegicus
Database: Gene Ontology annotations
Description: The directed movement of nucleobases, nucleosides, nucleotides and nucleic acids, into, out of or within a cell, or between cells, by means of some agent such as a transporter or pore.
Identifier: GO:0015931
Parent terms: is a nitrogen compound transport
Child terms with annotated genes: nucleotide transport (48); nucleotide-sugar transmembrane transport (14); nucleoside transport (11); coenzyme A transport (4); fatty-acyl-CoA transport (3); nucleic acid transport (105)
Aspect: biological process
Evidence codes: IEA electronic annotation

Genes annotated directly (1):
- Atp2a1 (ATPase sarcoplasmic/endoplasmic reticulum Ca2+ transporting 1): involved in, IEA

Further genes annotated to more specific terms (181):
Lrrc8c, Slc28a2, Rae1, Gle1, Ran, Calhm2, Slc35d1, Nup214, Rbm8a, Nxf1, Pabpn1, Tgfbr2, Slc25a16, LOC100911361, Iws1, Nup155, Ddx39b, Gja1, Arc, Slc17a9, Hnrnpa3, Slc29a4, Eif4a3, Nxf7, Ddx39a,
Xpo1, Alyref, Qki, Xpot, Nxf3, Htt, Gle1l1, Slc25a4, Slc25a52, Nup93, Nup62, Slc29a3, Slc25a36, Nup160, Thoc7, Peg10, Rftn1, Slc25a51, Slc35a2, Ankh, Nup62cl, Zc3h11a, Adcy10, Calhm1, Trpv4,
Kif5c, Tomm20, Zfp36, Rftn2, Sidt1, Abcg2, Fxr2, Nutf2l1, Slbp, Slc35c2, Phax, Slc35b2, Tpr, Chtop, Fmr1, Rbm33, Snupn, Slc33a1, Nup88, Slc25a32, Ncbp1, Nxf2, Abcc1, Slc25a17, LOC120101643,
Abcc5, Slc25a47, Slc35a3, Panx1, Nup153, LOC120101644, Eif4e, Poldip3, Slc35b4, Slc35b3, Slc28a3, LOC134485936, Lrrc8b, Slc28a1, Psd, Thoc2l, Slc25a26, Thoc6, Fxr1, Nup107, Ncbp2, Slbpl, Slc35a1, Abcd1, Mcm3ap,
Thoc3, Sarnp, Nup98, P2rx7, Slc35a4, Ythdc1, Ssbl1, Slc35g3, Zc3h11d, Slc29a1, Mrpl18, Srsf3, Rbm15b, Fyttd1, Ddx25, Ssb, Slc25a51l1, Slc25a5l1, Gjb1, Lrrc8e, Magoh, Nup188, Abcc6, Xpo5, Thoc2,
Da2-19, Ybx1, Slc35d2, Slc19a1, Nxt1, Hnrnpa2b1, Slc35b1, Slc25a54, Cpeb1, Slc25a23, Slc35c1, Zfp36l1, Tomm20l, Abcc4, Shoc2, Pcid2, Nxt2, Slc25a41, Epg5, Slc25a25, Nup133, Pom121, Slc25a33, Slc25a42, Thoc1,
Sidt2, Pom121l2, Sem1, Lrrc8a, Slc25a5, Thoc5, Rasl2-9, Kpnb1, Chtopl1, Pnpt1, Dna2, Slc35a5, Slc25a24, Slc35d3, Mapt, Calhm3, Eny2, Slc25a36l1, Cd47, ENSRNOG00000069815, Nxf5, Slc25a31, Nup85, Slc46a2, LOC120096281,
Slc29a2, Borcs5, Tst, Ncbp3, Slc35d4, Calhm6
